Gene set: zeta
Species: Homo sapiens
Database: Harmonizome dataset Phosphosite Textmining Biological Term Annotations
Set type: biological term
Association: protein-biological term associations by occurrence of biological term in abstracts of publications describing phosphosite on protein
Measurement: association by text-mining

Genes (76):
TH, MAPK3, MAPK1, PRKCZ, PRKCB, CSK, GSTP1, CDC25C, ZAP70, ITGA3, YWHAQ, PRKCI, MSX2, CREBBP, HMGA1, MYH10, RPS6, ZYX, REV3L, USP8, YWHAH, PAK1, INSR, PAK2, CFL1,
CD3E, DLX3, SYK, CD247, PAH, CASP9, TP53, AKT1, YWHAZ, STOML2, ADAM17, RPS6KB1, PDPK1, WWC1, NFKBIA, CUX1, CHEK1, SP1, PIN1, KCNK18, PRKCA, TSC2, MYL9, PRKCD, MAPK14,
PLCG1, MYC, PPP2CA, NR3C1, NOS3, KCNAB2, RELA, PARD3, LCP2, CDC25A, IRS1, CSNK1A1, NR1H4, NCF1, AKT3, MAPK7, STAT3, ARHGDIA, SHC1, DGKA, CABP4, DNER, LCK, RAF1, YWHAB,
PRKCQ
